ZNF790-AS1
Homo sapiens, Enrichr library lncHUB lncRNA Co-Expression

Set type: genes whose expression correlates most with the named gene across public RNA-seq samples
Resource: https://amp.pharm.mssm.edu/lnchub/

Genes (100):
- BBIP1 (BBSome interacting protein 1)
- BEX4 (brain expressed X-linked 4)
- CIRBP (cold inducible RNA binding protein)
- EID2B (EP300 interacting inhibitor of differentiation 2B)
- EPM2AIP1 (EPM2A interacting protein 1)
- FAM218A (family with sequence similarity 218 member A)
- FAM228B (family with sequence similarity 228 member B)
- GKAP1 (G kinase anchoring protein 1)
- NPIPA2 (nuclear pore complex interacting protein family member A2)
- PHF1 (PHD finger protein 1)
- PPP5D1P (PPP5 tetratricopeptide repeat domain containing 1, pseudogene)
- RIC3 (RIC3 acetylcholine receptor chaperone)
- SNHG32 (small nucleolar RNA host gene 32)
- SNRPN (small nuclear ribonucleoprotein polypeptide N)
- TIGD7 (tigger transposable element derived 7)
- VN1R1 (vomeronasal 1 receptor 1)
- WBP1 (WW domain binding protein 1)
- ZFP14 (ZFP14 zinc finger protein)
- ZFP2 (ZFP2 zinc finger protein)
- ZFP28 (ZFP28 zinc finger protein)
- ZFP30 (ZFP30 zinc finger protein)
- ZFP82 (ZFP82 zinc finger protein)
- ZIK1 (zinc finger protein interacting with K protein 1)
- ZKSCAN7 (zinc finger with KRAB and SCAN domains 7)
- ZNF10 (zinc finger protein 10)
- ZNF132 (zinc finger protein 132)
- ZNF134 (zinc finger protein 134)
- ZNF135 (zinc finger protein 135)
- ZNF14 (zinc finger protein 14)
- ZNF140 (zinc finger protein 140)
- ZNF155 (zinc finger protein 155)
- ZNF177 (zinc finger protein 177)
- ZNF226 (zinc finger protein 226)
- ZNF229 (zinc finger protein 229)
- ZNF233 (zinc finger protein 233)
- ZNF285 (zinc finger protein 285)
- ZNF302 (zinc finger protein 302)
- ZNF334 (zinc finger protein 334)
- ZNF345 (zinc finger protein 345)
- ZNF382 (zinc finger protein 382)
- ZNF383 (zinc finger protein 383)
- ZNF404 (zinc finger protein 404)
- ZNF415 (zinc finger protein 415)
- ZNF418 (zinc finger protein 418)
- ZNF419 (zinc finger protein 419)
- ZNF420 (zinc finger protein 420)
- ZNF43 (zinc finger protein 43)
- ZNF454 (zinc finger protein 454)
- ZNF461 (zinc finger protein 461)
- ZNF470 (zinc finger protein 470)
- ZNF471 (zinc finger protein 471)
- ZNF493 (zinc finger protein 493)
- ZNF502 (zinc finger protein 502)
- ZNF512 (zinc finger protein 512)
- ZNF527 (zinc finger protein 527)
- ZNF528 (zinc finger protein 528)
- ZNF529 (zinc finger protein 529)
- ZNF540 (zinc finger protein 540)
- ZNF547 (zinc finger protein 547)
- ZNF549 (zinc finger protein 549)
- ZNF559 (zinc finger protein 559)
- ZNF559-ZNF177 (ZNF559-ZNF177 readthrough)
- ZNF566 (zinc finger protein 566)
- ZNF567 (zinc finger protein 567)
- ZNF568 (zinc finger protein 568)
- ZNF569 (zinc finger protein 569)
- ZNF570 (zinc finger protein 570)
- ZNF571 (zinc finger protein 571)
- ZNF577 (zinc finger protein 577)
- ZNF582 (zinc finger protein 582)
- ZNF583 (zinc finger protein 583)
- ZNF585A (zinc finger protein 585A)
- ZNF585B (zinc finger protein 585B)
- ZNF599 (zinc finger protein 599)
- ZNF605 (zinc finger protein 605)
- ZNF606 (zinc finger protein 606)
- ZNF607 (zinc finger protein 607)
- ZNF610 (zinc finger protein 610)
- ZNF625 (zinc finger protein 625)
- ZNF665 (zinc finger protein 665)
- ZNF667 (zinc finger protein 667)
- ZNF671 (zinc finger protein 671)
- ZNF677 (zinc finger protein 677)
- ZNF682 (zinc finger protein 682)
- ZNF75A (zinc finger protein 75A)
- ZNF76 (zinc finger protein 76)
- ZNF772 (zinc finger protein 772)
- ZNF773 (zinc finger protein 773)
- ZNF781 (zinc finger protein 781 (pseudogene))
- ZNF790 (zinc finger protein 790)
- ZNF793 (zinc finger protein 793)
- ZNF829 (zinc finger protein 829)
- ZNF839 (zinc finger protein 839)
- ZNF84 (zinc finger protein 84)
- ZNF85 (zinc finger protein 85)
- ZNF875 (zinc finger protein 875)
- ZNF879 (zinc finger protein 879)
- ZNF880 (zinc finger protein 880)
- ZNF891 (zinc finger protein 891)
- ZSCAN18 (zinc finger and SCAN domain containing 18)
